Methylene Chloride
Homo sapiens, Harmonizome dataset CTD Gene-Chemical Interactions

Link: http://ctdbase.org/detail.go?type=chem&acc=D008752
Set type: chemical
Association: gene-chemical associations by manual literature curation
Measurement: association by literature curation

Genes (11):
CASP3, CAT, CTNNB1, CYP2E1, GSR, GSTT1, IFNG, IL10, IL6, NOS2, TNF
